abnormal mucous gland morphology
Mus musculus, Mouse Genome Informatics, Mammalian Phenotype annotations of single-gene genotypes

any structural anomaly of any exocrine gland in which the principal secretory cells are mucus-secreting cells; mucus is a slippery secretion with lubricating or protective function produced by, and covering, mucous membranes; mucous glands typically stain lighter than serous glands during standard histological preparation; most are multicellular, but goblet cells are single-celled glands

Identifier: MP:0014032
Synonyms: abnormal glandula mucosa morphology; abnormal muciparous gland morphology; abnormal mucousal gland morphology; abnormal mucus-secreting gland mophology
Parent terms: is a abnormal exocrine gland morphology
Child terms with annotated genes: abnormal palatine gland morphology (3); abnormal endometrial gland morphology (21); abnormal anterior lingual gland morphology (2); abnormal pyloric gastric gland morphology (2); abnormal submucosal gland morphology (4)

Genes whose perturbation gives this phenotype (1):
- Stard7 (StAR related lipid transfer domain containing 7): Stard7<tm1a(EUCOMM)Wtsi>/Stard7<+> PMID:25980009

Further genes annotated to more specific terms (30):
- Nkx3-1 (NK3 homeobox 1)
- Cftr (CF transmembrane conductance regulator)
- Npc1 (NPC intracellular cholesterol transporter 1)
- Bmpr1b (bone morphogenetic protein receptor, type 1B)
- Fshr (follicle stimulating hormone receptor)
- Timp1 (tissue inhibitor of metalloproteinase 1)
- Pgr (progesterone receptor)
- Cav1 (caveolin 1, caveolae protein)
- Arid5b (AT-rich interaction domain 5B)
- Cenpb (centromere protein B)
- Wnt7a (WNT family member 7A)
- Fzd1 (frizzled class receptor 1)
- Igf2r (insulin-like growth factor 2 receptor)
- Kpna1 (karyopherin subunit alpha 1)
- Cables1 (CDK5 and Abl enzyme substrate 1)
- Hoxa (homeobox A cluster)
- Nup35 (nucleoporin 35)
- Ppt2 (palmitoyl-protein thioesterase 2)
- Fancl (Fanconi anemia, complementation group L)
- Pdx1 (pancreatic and duodenal homeobox 1)
- Cdh5 (cadherin 5)
- Lhcgr (luteinizing hormone/choriogonadotropin receptor)
- Ash1l (ASH1 like histone lysine methyltransferase)
- Hoxa11 (homeobox A11)
- Fgf10 (fibroblast growth factor 10)
- Foxl1 (forkhead box L1)
- Esr1 (estrogen receptor 1 (alpha))
- Edar (ectodysplasin-A receptor)
- Lef1 (lymphoid enhancer binding factor 1)
- Sox2 (SRY (sex determining region Y)-box 2)
